# endoplasmic reticulum (part 2 of 2)

Organism: Mus musculus
Source: Gene Ontology annotations
Aspect: cellular component
Further genes annotated only to more specific terms: 762
Evidence codes: EXP inferred from experiment; IBA biological aspect of ancestor; IC inferred by curator; IDA direct assay; IEA electronic annotation; IMP mutant phenotype; IPI physical interaction; ISA sequence alignment; ISO sequence orthology; ISS sequence or structural similarity; NAS non-traceable author statement; TAS traceable author statement

The irregular network of unit membranes, visible only by electron microscopy, that occurs in the cytoplasm of many eukaryotic cells. The membranes form a complex meshwork of tubular channels, which are often expanded into slitlike cavities called cisternae. The ER takes two forms, rough (or granular), with ribosomes adhering to the outer surface, and smooth (with no ribosomes attached).

Genes annotated directly, continued:
- Stard4: is active in, IBA | located in, IEA | part of, IDA PMID:21767660
- Stc2: located in, IDA PMID:15485913; IEA; ISO
- Stim1: is active in, IBA | located in, IDA PMID:23840669; IDA PMID:31637311; ISO
- Sting1: located in, IDA (part of fibroblast) PMID:19926846; IDA PMID:21892174
- Stt3a: located in, EXP PMID:12887896; EXP PMID:15781470; IEA; ISO
- Stx16: colocalizes with, ISO
- Sumf1: is active in, IBA | located in, IDA PMID:15962010; IEA; ISO
- Syvn1: is active in, ISO | located in, ISO; ISO PMID:12459480
- Tap2: is active in, ISO | located in, IEA; ISO
- Tdrd6: located in, IDA (part of testis) PMID:17662146
- Tex264: located in, IDA PMID:31006538; IEA; ISO
- Tgds: is active in, ISS; IEA; ISO | located in, ISS; IEA; ISO
- Tgfbr3: located in, IDA PMID:9921650
- Tgtp1: located in, EXP PMID:19285957; IEA
- Tgtp2 (T cell specific GTPase 2): located in, EXP PMID:19285957; IEA
- Thbs1: located in, IDA PMID:22682248; IEA
- Thbs4: located in, IDA PMID:22682248; IEA
- Tlcd3b: is active in, IBA | located in, IDA PMID:23275342; IEA; ISO
- Tlr7: located in, IDA PMID:18305481
- Tlr9: is active in, IEA; ISO | located in, IDA PMID:18305481
- Tmcc3: located in, IEA; ISO PMID:27697108
- Tmem119: located in, IDA PMID:21239498
- Tmem132a (transmembrane protein 132A): located in, IDA PMID:33324648
- Tmem247: is active in, IBA | located in, IDA (part of testis) PMID:17662146
- Tmem258: located in, ISS; IEA; ISO; ISO PMID:27974209
- Tmem259 (transmembrane protein 259): is active in, IBA | located in, IDA PMID:25977983
- Tmem35a (transmembrane protein 35A): is active in, IBA | located in, IDA PMID:28445721; IEA; ISO
- Tmem64: is active in, IBA | located in, IDA PMID:23395171; IEA
- Tmem97: is active in, ISS; IBA; IEA; ISO | located in, ISO
- Tmf1: is active in, IBA | located in, IDA (part of Leydig cell) PMID:23000399
- Tmprss3: located in, IDA PMID:21454591; IEA
- Tmtc4: is active in, IBA | located in, ISS; IEA; ISO PMID:30188326
- Tomt: located in, IDA PMID:28504928; IEA
- Tor1a: located in, IDA PMID:15767459; IEA; ISO | part of, IEA
- Tor1aip2: is active in, IBA | located in, IDA PMID:15767459; IEA; ISO
- Tpbg: located in, IDA PMID:15977177
- Treml4: located in, IDA PMID:25848864
- Trex1: located in, IDA PMID:18724932; IDA PMID:26320659
- Trim59: located in, IDA PMID:22588174
- Tspo2: located in, IDA PMID:19729679
- Tunar: located in, IDA PMID:35036403; ISO
- Txndc12: is active in, IBA | located in, IDA PMID:18628206
- Ube2g2: is active in, IBA | located in, IDA PMID:11278356; IEA; ISO
- Ube2j2: is active in, IBA | located in, IDA PMID:11278356
- Ubqln4: located in, EXP PMID:11162551; EXP PMID:18079109; EXP PMID:20940304; IEA
- Ubxn2a (UBX domain protein 2A): is active in, IBA | located in, IDA PMID:19474315; IDA PMID:26265139; IEA; ISO
- Ufl1: is active in, ISO | located in, ISS; IEA; ISO; ISO PMID:20531390
- Ufm1: located in, IDA PMID:21494687
- Ufsp2 (UFM1-specific peptidase 2): is active in, IBA; IEA; ISO | located in, IDA PMID:21228277; IEA
- Umod: is active in, IDA PMID:22237754
- Unc93b1: located in, IDA PMID:16415873; IDA PMID:17452530; IEA; ISO
- Uvrag: located in, ISS; IEA; ISO | part of, IEA
- Vapa: located in, IDA PMID:10655491; IEA; ISO
- Vhl: is active in, ISS; ISO | located in, ISS; IEA
- Vkorc1: located in, IEA; ISO; ISO PMID:12072400
- Vps13a: is active in, IDA PMID:34884823
- Vrk2: located in, IDA PMID:14645249; IDA PMID:31142202; IEA; ISO; 1 more
- Wdfy4: located in, EXP PMID:30409884; IEA
- Wfs1: located in, IDA PMID:16087305; IEA; ISO
- Wls: located in, IDA PMID:33324648; IEA; ISO
- Yif1b: located in, IDA PMID:26077767; ISO; IEA
- Ykt6: located in, IEA; ISO; ISS PMID:9211930
- Zdhhc4: is active in, IBA; ISO | located in, ISS; IEA; ISO
- Zfand2b: is active in, IBA | located in, IDA PMID:18467495
- Zfyve1: located in, IDA PMID:25876663; ISS; IEA; ISO
- Znrf4: is active in, ISS; ISO
- Zp2: located in, IDA PMID:17047254

Genes annotated directly: located in, IEA; ISO (197):
Lrrtm1, Erlin1, Cyb5r3, Gpx7, Ubxn1, Esyt1, Tafa1, Itpr3, Tbc1d20, Capn2, Furin, Fmo5, Bcap31, Ces2c, Rgma, Fdft1, Gdpd3, Ptges, Plcd4, Cyp2s1, Aup1, Pigv, Armc10, Calcrl, Sec63,
Pum3, Ormdl1, Col15a1, Apoe, Pex16, Rpl38, Mboat7, Rapgef3, Slc39a7, Soat2, Vtn, Erap1, Hrc, Serac1, Kcng3, Col1a2, Yipf6, Atl3, P4ha1, Clec14a, Ccdc3, Poglut1, Tor3a, Dpm3, Sec31a,
Sec23a, Hs1bp3, Sgpp2, Smpd3, Srebf2, Ptgs2, Mmp27, Fgfr3, Manf, Adamts9, Pmel, Selenos, Yipf5, Slc35b1, Rdh14, Dlg1, Thy1, Plekhf2, Rasgrf2, Sema4f, Pgs1, Rpl8, Tm7sf2, Cd320, Tmem50a,
Usp17le, Rps3a1, Gpc2, Pdzd2, Col11a1, Tmbim6, Lrrc59, Dnase1l1, Tap1, Clptm1l, Tram1, Tmem117, Slc36a1, Extl2, Hyou1, Srp72, Tmco1, Rps27l, Rps27a, Ier3ip1, Elovl6, Ctsz, Aga, P4ha2, Rpl14,
Usp25, Atl2, Ext1, Peds1, Rps3, Rps14, Stom, Dbi, Lcn2, Nck1, Rtn4r, Ehd4, Ppib, Ssr4, Tbxas1, Vkorc1l1, Abcb6, Mylk2, Selenok, Samd8, Aldh3a1, Tcl1, Phtf2, Atp10a, Sv2a,
Prkce, Ogn, Cert1, Sec61a1, Fau, Scn5a, Emd, Comt, Tas2r118, Lman1, Kcnip3, Tmem50b, Fgb, Sdf2, Elovl5, Tapbpl, Lnpk, Rpn1, Apoc1, Duox1, Nptx1, Hace1, Rpl28, Zdhhc13, Rps25,
Rps5, Tmx1, Ythdc2, Gigyf2, Hdlbp, Elovl1, Srp54c, Ggh, Ptn, Rpl18, Pex3, Hmgb1, Erlin2, Brsk2, Gramd1b, Rpl24, Pld3, Soat1, Cherp, Tpst2, Stub1, Nbas, Mogs, Ddost, Dse,
Gpaa1, Stbd1, Parp16, Rpl13, Elovl2, Marchf6, Itga8, Lars1, Sec16a, Rps16, Rps8, Mal, A1cf, Yipf4, Pdcd6, Gpr37, Tmcc2, Lrpap1, Atg2b, Vash1, Scara3, Becn1

Genes annotated directly: located in, ISO (209):
Magea5, Marchf1, Creb3, Ephb1, Ybx1, Vcam1, Mxra7, S100a7a, Os9, Hsd3b4, Spink5, Extl3, Col4a3, Pou2f1, Cped1, Alkbh1, H2-Q1, Apbb1, Mpig6b, Trim32, Ugt2b37, Rpl36, Ubxn8, Raet1b, Hdc,
Akr1c18, Emc8, Ulbp1, Clec2f, Vars1, Nat8f4, Raet1d, Rpl10, Fkbp8, Gimap7, Stt3b, Rpl10l, Ugt2b38, H2-M10.1, Srebf1, Dbh, Lrrc25, Chodl, Ccr10, Raet1e, Rpl27rt, Kcnj12, Podxl, Akr1c14, Ces2a,
Rps7, Rpl10a, Rpl5, Tfg, Tmt1a3, Mia2, Rab32, Rpl27a, Akr1cl, Sis, Mpdu1, Hsd3b5, Rps6, H2-Q6, Tbcc, Vpreb3, Hpd, Cdc14a, Rpl7, Clec2g, Slc1a1, H2-M10.2, Ces2b, Serpina1d, Raet1a,
Dsc2, Rps21, Ces2h, H2-Q4, Htr1b, Pnkd, Ugt2b35, Mta1, Casp4, Tmc8, Lama3, Rpl41, Ces2f, Dlc1, Flt3, Alb, Slc22a21, Atp7a, Clec2h, Spcs3, Mamdc2, Ces2g, H2-M2, Nphs2, Abca7,
Mgrn1, Rpl36a, Nomo1, Rpl4, Hsd3b9, Atp1a1, Gjc1, Mospd2, Marcks, Tsn, Arhgap5, Serpina1f, Nkiras1, Cd3e, Usp17lb, Camk4, Rpl29, Gh, Ggt1, Saraf, Ugt2b5, Tmem230, Ugt2b1, Diaph2, Trappc2,
Tmem109, Rpl9, Reep6, Rplp0, Duoxa1, Clec2e, Scd4, Usp17la, Cerkl, Scyl3, Clec2d, Slc22a5, Slc27a3, Hsd3b6, Scd1, Rbmx2, Hsd3b3, Cast, Rps24, Stau1, Cd1d1, Serpina1c, Usp14, Dhcr7, Osbpl8,
Drd4, Ctsf, Slc35a2, Duox2, Rps20, Magea2, Trpv4, Utp15, Prkca, Ugt2b36, Rrbp1, Rtn2, Tmt1a, Rplp1rt, H2-Q2, Nat8f7, Rpl17, Rps29, Tpte, Rps23, Rps26, Tmc6, Itpkb, Akr1c19, Ces2e,
Clec2i, Serpina1a, Akr1c20, Ms4a4a, Gm6993, Magea4, Akr1c21, Ugt1a5, Magea9, Magea6, Bfar, Kcnip4, Serpina1e, Map2k2, Magea14, Slc22a13, Krtcap2, Pigz, Ireb2, Gm6133, H2-M3, Cln6, Akr1c6, Rplp1, Htra2,
Fga, Akr1c13, Akr1c12, Plscr2, Scd3, H2-M10.4, Kcnk2, Serpina1b, Creb3l3

Genes annotated directly: located in, IEA (70):
- Hsd17b11 (hydroxysteroid (17-beta) dehydrogenase 11)
- Map3k5 (mitogen-activated protein kinase kinase kinase 5)
- Hsd11b2 (hydroxysteroid 11-beta dehydrogenase 2)
- Tmem235 (transmembrane protein 235)
- Nhlrc1 (NHL repeat containing 1)
- Rer1 (retention in endoplasmic reticulum sorting receptor 1)
- Clec18a (C-type lectin domain family 18, member A)
- Stau2 (staufen double-stranded RNA binding protein 2)
- Zcchc13 (zinc finger, CCHC domain containing 13)
- Vpreb1a (V-set pre-B cell surrogate light chain 1A)
- Cyp46a1 (cytochrome P450, family 46, subfamily a, polypeptide 1)
- Atp13a4 (ATPase type 13A4)
- Ccdc88b (coiled-coil domain containing 88B)
- Tram2 (translocating chain-associating membrane protein 2)
- Mcfd2 (multiple coagulation factor deficiency 2)
- Cmah (cytidine monophospho-N-acetylneuraminic acid hydroxylase)
- Trappc4 (trafficking protein particle complex 4)
- Osbpl7 (oxysterol binding protein-like 7)
- Apex1 (apurinic/apyrimidinic endonuclease 1)
- Fgd5 (FYVE, RhoGEF and PH domain containing 5)
- Trappc3l (trafficking protein particle complex 3 like)
- Erlec1 (endoplasmic reticulum lectin 1)
- Trappc2l (trafficking protein particle complex 2L)
- Bcap29 (B cell receptor associated protein 29)
- Tram1l1 (translocation associated membrane protein 1-like 1)
- Fgf3 (fibroblast growth factor 3)
- Trappc1 (trafficking protein particle complex 1)
- Ltk (leukocyte tyrosine kinase)
- Col6a1 (collagen, type VI, alpha 1)
- Emc6 (ER membrane protein complex subunit 6)
- Kctd17 (potassium channel tetramerisation domain containing 17)
- Phtf1 (putative homeodomain transcription factor 1)
- Hsd17b13 (hydroxysteroid (17-beta) dehydrogenase 13)
- Trappc5 (trafficking protein particle complex 5)
- Trappc6a (trafficking protein particle complex 6A)
- Hspa13 (heat shock protein family A (Hsp70) member 13)
- Sts (steroid sulfatase)
- Osbpl3 (oxysterol binding protein-like 3)
- Crat (carnitine acetyltransferase)
- Akt1 (Akt serine/threonine kinase 1)
- Calr3 (calreticulin 3)
- Prl2c3 (prolactin family 2, subfamily c, member 3)
- P4ha3 (procollagen-proline, 2-oxoglutarate 4-dioxygenase (proline 4-hydroxylase), alpha polypeptide III)
- Calr4 (calreticulin 4)
- Jph4 (junctophilin 4)
- Tlcd5 (TLC domain containing 5)
- Trappc6b (trafficking protein particle complex 6B)
- Ero1b (endoplasmic reticulum oxidoreductase 1 beta)
- Cbln3 (cerebellin 3 precursor protein)
- Fkbp14 (FK506 binding protein 14)
- Sec16b (SEC16 homolog B, endoplasmic reticulum export factor)
- Trappc9 (trafficking protein particle complex 9)
- Thada (thyroid adenoma associated)
- Tm2d3 (TM2 domain containing 3)
- Tor2a (torsin family 2, member A)
- Gm61521
- Tlcd1 (TLC domain containing 1)
- Osbpl6 (oxysterol binding protein-like 6)
- Gba2 (glucosidase beta 2)
- Glt28d2 (glycosyltransferase 28 domain containing 2)
- Rnf122 (ring finger protein 122)
- Sec23ip (Sec23 interacting protein)
- Trappc3 (trafficking protein particle complex 3)
- Epm2aip1 (EPM2A interacting protein 1)
- Txnrd3 (thioredoxin reductase 3)
- Ssr2 (signal sequence receptor, beta)
- Rdh7 (retinol dehydrogenase 7)
- Tgm2 (transglutaminase 2, C polypeptide)
- Dtnbp1 (dystrobrevin binding protein 1)
- Tlcd2 (TLC domain containing 2)

Genes annotated directly: is active in, IBA (71):
Pomt2 Tex2 Pgrmc1 Erp27 Zdhhc20 Ppp1r15b Lpcat2b Zdhhc24 Rab19 Faf1 Ndfip1 Cwh43 Dhdds Alg1 Casq2 Copg2 Rnf133 Cdc50c Zdhhc3 Erg28 Acbd6 Fkbp11 Ergic2 Uggt2 Pdia5
Zdhhc21 Copg1 Atp2c2 Pigq Lpgat1 Zdhhc15 Alg10 Mgat4b Man1a2 Ergic3 Uso1 Smpd2 Tmx3 Rnf149 Agpat5 Atp2c1 Bnip3 Pdia2 Sqle Ubxn10 Pigw Zfand2a Tmed6 Tmed5 Zdhhc7
Man1a Cdc50b Tmed4 Rab43 Plod1 Alg3 Fkbp2 Ergic1 Mgst3 Hspbp1 Zdhhc23 Mgat4a Pomt1 Rnf148 Sacm1l Zdhhc18 Sdf4 Plod2 Ssr3 Tmed11 Pigl

Genes annotated directly: is active in, IBA | located in, ISS; ISO (4):
- Agpat1 (1-acylglycerol-3-phosphate O-acyltransferase 1)
- Smim14 (small integral membrane protein 14)
- Acsl1 (acyl-CoA synthetase long-chain family member 1)
- Acsl6 (acyl-CoA synthetase long-chain family member 6)

Genes annotated directly: is active in, IEA; ISO (8):
- Acat1 (acetyl-Coenzyme A acetyltransferase 1)
- Gdi1 (GDP dissociation inhibitor 1)
- Ppp1ca (protein phosphatase 1 catalytic subunit alpha)
- Rnf186 (ring finger protein 186)
- Steep1 (STING1 ER exit protein 1)
- Tab3 (TGF-beta activated kinase 1/MAP3K7 binding protein 3)
- Timm50 (translocase of inner mitochondrial membrane 50)
- Ywhae (tyrosine 3-monooxygenase/tryptophan 5-monooxygenase activation protein, epsilon polypeptide)

Genes annotated directly: located in, ISS; IEA; ISO (147):
- Agmo (alkylglycerol monooxygenase)
- Vegfa (vascular endothelial growth factor A)
- Mydgf (myeloid derived growth factor)
- Fktn (fukutin)
- Ripk2 (receptor (TNFRSF)-interacting serine-threonine kinase 2)
- Lypla1 (lysophospholipase 1)
- Rtn3 (reticulon 3)
- Pxdn (peroxidasin)
- Rpl34 (ribosomal protein L34)
- Mtmr9 (myotubularin related protein 9)
- Cln5 (ceroid-lipofuscinosis, neuronal 5)
- Hmgcr (3-hydroxy-3-methylglutaryl-Coenzyme A reductase)
- Npc2 (NPC intracellular cholesterol transporter 2)
- Nsg1 (neuron specific gene family member 1)
- Usp20 (ubiquitin specific peptidase 20)
- Tpd52 (tumor protein D52)
- Pip4k2c (phosphatidylinositol-5-phosphate 4-kinase, type II, gamma)
- Set (SET nuclear proto-oncogene)
- Ticam2 (TIR domain containing adaptor molecule 2)
- Dus2 (dihydrouridine synthase 2)
- Sqstm1 (sequestosome 1)
- Pcyt1b (phosphate cytidylyltransferase 1, choline, beta isoform)
- Mtmr6 (myotubularin related protein 6)
- Pef1 (penta-EF hand domain containing 1)
- Kdr (kinase insert domain protein receptor)
- Xbp1 (X-box binding protein 1)
- Shh (sonic hedgehog signaling molecule)
- Marchf5 (membrane associated ring-CH-type finger 5)
- Cln3 (CLN3 lysosomal/endosomal transmembrane protein, battenin)
- Cemip (cell migration inducing protein, hyaluronan binding)
- Hap1 (huntingtin-associated protein 1)
- Sorl1 (sortilin-related receptor, LDLR class A repeats-containing)
- Sptssa (serine palmitoyltransferase, small subunit A)
- Ifit2 (interferon-induced protein with tetratricopeptide repeats 2)
- Clic1 (chloride intracellular channel 1)
- Fam20c (FAM20C, golgi associated secretory pathway kinase)
- Tmem100 (transmembrane protein 100)
- Sec23b (SEC23 homolog B, COPII coat complex component)
- Nbeal2 (neurobeachin-like 2)
- Atp8b1 (ATPase, class I, type 8B, member 1)
- Vcp (valosin containing protein)
- Gper1 (G protein-coupled estrogen receptor 1)
- Cnih4 (cornichon family AMPA receptor auxiliary protein 4)
- Gdpd1 (glycerophosphodiester phosphodiesterase domain containing 1)
- Rnf183 (ring finger protein 183)
- Glud1 (glutamate dehydrogenase 1)
- Reep2 (receptor accessory protein 2)
- Kcna1 (potassium voltage-gated channel, shaker-related subfamily, member 1)
- Trp53 (transformation related protein 53)
- Slc26a11 (solute carrier family 26, member 11)
- Hacd2 (3-hydroxyacyl-CoA dehydratase 2)
- Ubqln1 (ubiquilin 1)
- Creb3l2 (cAMP responsive element binding protein 3-like 2)
- Bok (BCL2-related ovarian killer)
- Chp1 (calcineurin-like EF hand protein 1)
- Hacd3 (3-hydroxyacyl-CoA dehydratase 3)
- Prkcd (protein kinase C, delta)
- P2rx6 (purinergic receptor P2X, ligand-gated ion channel, 6)
- Arsa (arylsulfatase A)
- Ctsw (cathepsin W)
- Atp8a1 (ATPase phospholipid transporting 8A1)
- Ccdc88a (coiled coil domain containing 88A)
- Lacc1 (laccase domain containing 1)
- Washc5 (WASH complex subunit 5)
- Ostc (oligosaccharyltransferase complex subunit (non-catalytic))
- Dhcr24 (24-dehydrocholesterol reductase)
- Ambra1 (autophagy/beclin 1 regulator 1)
- Gabarapl1 (GABA type A receptor associated protein like 1)
- Srp54a (signal recognition particle 54A)
- Fgfr4 (fibroblast growth factor receptor 4)
- Npc1 (NPC intracellular cholesterol transporter 1)
- Loxl2 (lysyl oxidase-like 2)
- Lgi1 (leucine-rich repeat LGI family, member 1)
- Ppt1 (palmitoyl-protein thioesterase 1)
- Usp17lc (ubiquitin specific peptidase 17-like C)
- Pycard (PYD and CARD domain containing)
- Apbb2 (amyloid beta precursor protein binding family B member 2)
- Get3 (guided entry of tail-anchored proteins factor 3, ATPase)
- 1600014C10Rik (RIKEN cDNA 1600014C10 gene)
- Tmtc2 (transmembrane and tetratricopeptide repeat containing 2)
- Rpn2 (ribophorin II)
- Hadhb (hydroxyacyl-CoA dehydrogenase trifunctional multienzyme complex subunit beta)
- Nck2 (non-catalytic region of tyrosine kinase adaptor protein 2)
- Tmem120a (transmembrane protein 120A)
- Panx1 (pannexin 1)
- Clu (clusterin)
- Plin1 (perilipin 1)
- Vcpip1 (valosin containing protein (p97)/p47 complex interacting protein 1)
- Ambp (alpha 1 microglobulin/bikunin precursor)
- Chrna3 (cholinergic receptor, nicotinic, alpha polypeptide 3)
- Pde9a (phosphodiesterase 9A)
- Cpq (carboxypeptidase Q)
- Srp68 (signal recognition particle 68)
- Pdcl3 (phosducin-like 3)
- Abca4 (ATP-binding cassette, sub-family A member 4)
- Prcd (photoreceptor disc component)
- Ecpas (Ecm29 proteasome adaptor and scaffold)
- Lsg1 (large 60S subunit nuclear export GTPase 1)
- BC031181 (cDNA sequence BC031181)
- Bcl2l10 (Bcl2-like 10)
- Ormdl2 (ORM1-like 2 (S. cerevisiae))
- Rhbdf1 (rhomboid 5 homolog 1)
- Pacs2 (phosphofurin acidic cluster sorting protein 2)
- Sel1l (sel-1 suppressor of lin-12-like (C. elegans))
- Proc (protein C)
- Usp17ld (ubiquitin specific peptidase 17-like D)
- Arsi (arylsulfatase i)
- Atg4b (autophagy related 4B, cysteine peptidase)
- Trpm4 (transient receptor potential cation channel, subfamily M, member 4)
- App (amyloid beta precursor protein)
- Tmem8b (transmembrane protein 8B)
- Rint1 (RAD50 interactor 1)
- Vma12 (vacuolar ATPase assembly factor VMA12)
- Reep4 (receptor accessory protein 4)
- Zw10 (zw10 kinetochore protein)
- Emc2 (ER membrane protein complex subunit 2)
- Ahsa1 (AHA1, activator of heat shock protein ATPase 1)
- Arsg (arylsulfatase G)
- Duoxa2 (dual oxidase maturation factor 2)
- Rab3gap1 (RAB3 GTPase activating protein subunit 1)
- Abca8b (ATP-binding cassette, sub-family A member 8b)
- Jagn1 (jagunal vesicle mediated transporter 1)
- Tmem131l (transmembrane 131 like)
- B3galnt2 (UDP-GalNAc:betaGlcNAc beta 1,3-galactosaminyltransferase, polypeptide 2)
- Dnase1l3 (deoxyribonuclease 1-like 3)
- Magt1 (magnesium transporter 1)
- Nt5c3 (5'-nucleotidase, cytosolic III)
- Ahcy (S-adenosylhomocysteine hydrolase)
- Ptgis (prostaglandin I2 (prostacyclin) synthase)
- Gpr85 (G protein-coupled receptor 85)
- Hacd4 (3-hydroxyacyl-CoA dehydratase 4)
- Ano7 (anoctamin 7)
- Rap1gds1 (RAP1, GTP-GDP dissociation stimulator 1)
- Bace1 (beta-site APP cleaving enzyme 1)
- Ormdl3 (ORM1-like 3 (S. cerevisiae))
- Angel1 (angel homolog 1)
- Dhrs1 (dehydrogenase/reductase 1)
- Anp32a (acidic nuclear phosphoprotein 32 family member A)
- Psmf1 (proteasome (prosome, macropain) inhibitor subunit 1)
- Prom1 (prominin 1)
- Dnajb14 (DnaJ heat shock protein family (Hsp40) member B14)
- Ptpn2 (protein tyrosine phosphatase, non-receptor type 2)
- Rpl21 (ribosomal protein L21)
- Pofut2 (protein O-fucosyltransferase 2)
- Cgrrf1 (cell growth regulator with ring finger domain 1)
- Plpp2 (phospholipid phosphatase 2)
- Rnf13 (ring finger protein 13)

Genes annotated directly: is active in, IBA | located in, IEA; ISO (50):
Acsl3, Agr3, Ankle2, Asph, Bnip3l, Cdc50a, Ces1f, Dnajb11, Ebpl, Ern1, Ern2, Golt1a, Golt1b, Icmt, Insig2, Kdelr3, Ltc4s, Man1b1, Mgst2, Mrap2, Pcyt1a, Pemt, Prss50, Rab1b, Rcn1,
Rcn2, Rhbdd1, Rnf5, Sigmar1, Slc30a1, Sptlc1, Stx18, Sumf2, Surf4, Tbl2, Tmed1, Tmed10, Tmed7, Tmed9, Tmem129, Tmem214, Tmem33, Tmem98, Uggt1, Use1, Zdhhc12, Zdhhc14, Zdhhc19, Zdhhc2, Zdhhc22

Genes annotated directly: located in, ISS (4):
- Atp2a1 (ATPase, Ca++ transporting, cardiac muscle, fast twitch 1)
- Plaat1 (phospholipase A and acyltransferase 1)
- Tenm1 (teneurin transmembrane protein 1)
- Upk1a (uroplakin 1A)

Genes annotated directly: is active in, ISS; IEA; ISO (7):
- Pofut4 (protein O-fucosyltransferase 4)
- Pofut3 (protein O-fucosyltransferase 3)
- Mapkap1 (mitogen-activated protein kinase associated protein 1)
- Mtor (mechanistic target of rapamycin kinase)
- Rictor (RPTOR independent companion of MTOR, complex 2)
- Tmx4 (thioredoxin-related transmembrane protein 4)
- Tab1 (TGF-beta activated kinase 1/MAP3K7 binding protein 1)

Genes annotated directly: is active in, IBA | located in, ISO (26):
Mrap, Alox5ap, Zdhhc1, Ces1a, Acsl4, Adpgk, Ugt1a6a, Pdia6, Ugt1a7c, Fate1, Zdhhc11, Ugt1a6b, Ugt1a8, Pnpla6, Atp11c, Ugt1a9, Ubxn4, Ces1c, Ugt1a2, Atp11a, Ces1b, Pgap1, Ces1h, Ei24, Ndfip2,
Ces1g

Genes annotated directly: is active in, IBA | located in, ISS; IEA; ISO (33):
Tmem151a, Rnft1, Cers2, Ficd, Kcnrg, Tmed3, Amfr, Ubiad1, Bnip1, Pgrmc2, P3h4, Atp11b, Pofut1, Tecrl, P3h2, Zdhhc9, Srd5a3, Tecr, Tmtc3, Ebp, Tmed2, Acsl5, Ugt8a, Zdhhc6, Stim2,
Casq1, Slc30a9, Hhat, Rnf103, Vma22, Vmp1, Hmgcll1, Tmem203

Genes annotated directly: located in, IEA; ISS; ISO (6):
- Elovl3 (ELOVL fatty acid elongase 3)
- Elovl4 (ELOVL fatty acid elongase 4)
- Elovl7 (ELOVL fatty acid elongase 7)
- Sulf1 (sulfatase 1)
- Sulf2 (sulfatase 2)
- Tor1b (torsin family 1, member B)

Genes annotated directly: is active in, IBA | located in, IEA (11):
Cnpy2 Edem3 Serp2 P3h3 Arv1 Hsd17b12 Tlcd4 Pdilt Tlcd3a Serp1 Txndc5

Genes annotated directly: located in, ISO; IEA (7):
Aco1 Clcc1 Dnm1l Dpm1 Edem1 Ftcd Ubac2

Genes annotated directly: located in, ISS; ISO (19):
- Rnf139 (ring finger protein 139)
- Piezo1 (piezo-type mechanosensitive ion channel component 1)
- Abca8a (ATP-binding cassette, sub-family A member 8a)
- Zfyve27 (zinc finger, FYVE domain containing 27)
- Atp1a3 (ATPase, Na+/K+ transporting, alpha 3 polypeptide)
- Rnf19b (ring finger protein 19B)
- Ptchd3 (patched domain containing 3)
- Vwf (Von Willebrand factor)
- Abcc12 (ATP-binding cassette, sub-family C member 12)
- Mgst1 (microsomal glutathione S-transferase 1)
- Hsd3b2 (hydroxy-delta-5-steroid dehydrogenase, 3 beta- and steroid delta-isomerase 2)
- Marchf2 (membrane associated ring-CH-type finger 2)
- Hacd1 (3-hydroxyacyl-CoA dehydratase 1)
- Acsbg1 (acyl-CoA synthetase bubblegum family member 1)
- Trpm1 (transient receptor potential cation channel, subfamily M, member 1)
- Jmjd8 (jumonji domain containing 8)
- Aifm3 (apoptosis-inducing factor, mitochondrion-associated 3)
- Atp10b (ATPase, class V, type 10B)
- Dnajb12 (DnaJ heat shock protein family (Hsp40) member B12)

Genes annotated directly: located in, ISS; IEA (11):
Tenm2, Cttn, Tmtc1, Fcrlb, Ost4, Rab3gap2, Nploc4, Oas1a, Mlec, Ubxn2b, Bace2

Genes annotated directly: colocalizes with, IEA; ISO (4):
Lemd2 Sdr16c5 Eef1b2 Eef1g

Genes annotated directly: is active in, IBA | located in, ISO; IEA (4):
- Edem2 (ER degradation enhancer, mannosidase alpha-like 2)
- Hmox1 (heme oxygenase 1)
- Klhl14 (kelch-like 14)
- Ugt1a1 (UDP glucuronosyltransferase 1 family, polypeptide A1)

Genes annotated directly: is active in, ISO | located in, ISO (8):
H2-D1 H2-K1 H2-L H2-Q10 H2-Q7 H2-Q8 H2-T23 Vapb

Shown not to apply (2):
- Crhbp (corticotropin releasing hormone binding protein): located in, ISS
- Acsbg1 : located in, IDA PMID:14516277

Complexes and other annotated entities (3):
- Gamma-secretase complex, Aph1a-Psen2 variant: located in, NAS PMID:15274632
- Gamma-secretase complex, Aph1b-Psen1 variant: located in, NAS PMID:15274632
- Gamma-secretase complex, Aph1b-Psen2 variant: located in, NAS PMID:15274632

Identifier: GO:0005783
Synonyms: ER
Parent terms: is a intracellular membrane-bounded organelle; part of cytoplasm; part of endomembrane system
Child terms with annotated genes: endoplasmic reticulum lumen (146); smooth endoplasmic reticulum (37); rough endoplasmic reticulum (66); sarcoplasmic reticulum (86); endoplasmic reticulum quality control compartment (17); endoplasmic reticulum exit site (35); perinuclear endoplasmic reticulum (28); endoplasmic reticulum subcompartment (1273); endoplasmic reticulum protein-containing complex (144)
